Organism: Homo sapiens
Source: miEAA, miRPathDB GO Biological process mature

microRNAs (6):
hsa-miR-153-3p, hsa-miR-200b-3p, hsa-miR-200c-3p, hsa-miR-429, hsa-miR-218-5p, hsa-miR-181a-5p

microRNA set: pigment granule organization
